Gene set: PMC6258393-12917 2018 1695 MOESM1 ESM.xlsx-gene-Table S1 The Up- And Down-Regulated Genes In The chi-miR-3031 Mimics VS Negetive Control Groups
Species: Homo sapiens
Database: Enrichr library Rummagene signatures
Study: PMC6258393
Set type: gene sets mined from supplementary tables of open-access papers
Resource: https://rummagene.com/

Labelled up (289):
ABCA12, ABCB1, ABI3BP, ACER1, ADORA2B, AFMID, ANKRD35, ANKRD65, ANTXR2, ANXA13, AREG, ARHGEF19, ARVCF, ASPRV1, ATP1B2, ATP6V1B1, BARX2, BLNK, BMAL2, BNIP3, C1R, C1S, CA5B, CADM4, CALU,
CCBE1, CCDC68, CCDC78, CCDC8, CCN2, CD320, CDH11, CDK5R1, CDSN, CEBPA, CFAP43, CGB1, CGB2, CGB3, CGB5, CGB7, CGB8, CHCHD6, CHST11, CIDEA, CLDN8, CNIH3, CORO1A, CPXM1, CRELD2,
CRISPLD2, CSPG5, CTF1, CTLA4, CWH43, DGAT2, DLX2, DMKN, DNAAF3, DUSP5, DUSP6, EBF1, EBF4, EDNRA, EEPD1, EFEMP1, EGFL6, ELF5, EMB, EMP3, ENPP3, EPHB6, EREG, ESM1, ETFBKMT,
ETS1, F2RL1, FAM13C, FAM167A, FAM171A2, FCHO1, FGF5, FHIT, FMOD, FN3K, FOS, FOSL1, FOXQ1, FRAS1, FRMD4B, FST, FZD8, GABRP, GDF1, GNA14, GNAT1, GPNMB, GPR151, GRIA3, GRIN2C,
HAAO, HAPLN3, HAS2, HAS3, HBEGF, HK2, HMGA2, HOXC6, HPSE, HSBP1L1, HSF4, HSP90B1, HSP90B2P, HSPA5, ID2, IGF2, IGFBP3, IGFBP5, IGSF9B, IRF8, ITGA2, ITGA7, KCNJ10, KCNK7, KCNN4,
KLF6, KLHDC7A, KLHDC8B, KLHL22, KLHL38, KRT18, KRT19, KRT4, KRT79, LAMA3, LAMB3, LAMC2, LAMP3, LAPTM4B, LCP1, LHB, LIF, LSMEM1, LYAR, LYNX1, LYNX1-SLURP2, MAFB, MAFF, MANF, MAP2K6,
MARCO, MATN4, MB, MFSD2A, MGAT3, MMP1, MMP13, MSC, MTAP, MTHFR, MYBPH, MYLIP, NAIP, NDRG1, NEDD9, NEURL1B, NKAIN1, NKIRAS1, NLRP6, NOC4L, NOXO1, NPW, NRG1, ODAD3, PAMR1,
PAPLN, PDE6A, PDGFD, PEBP4, PGAM2, PHLDA1, PIK3R3, PITX3, PLAUR, PLK3, PLOD2, PMP22, POU2F3, PPM1N, PPP1R14A, PPP1R1B, PRDM12, PRKAR1B, PRKD1, PRKN, PROSER2, PRUNE2, PTGS2, PTHLH, PVR,
PYURF, RAB19, RASAL1, RASGEF1C, REEP6, RFTN2, RGCC, RIMKLA, RMDN2, RORA, RORC, RRAGB, SACK1C, SACK1E, SACS, SARDH, SAT2, SCML4, SDK1, SELENBP1, SEMA7A, SERPINE1, SERPING1, SESN3, SHBG,
SIGIRR, SLC16A3, SLC17A9, SLC22A16, SLC26A4, SLC2A14, SLC2A3, SLC38A3, SLC39A2, SLC43A3, SLC9A9, SLCO4A1, SLFNL1, SLITRK6, SMPDL3B, SOCS3, SOSTDC1, SOX10, SOX11, SPATS1, SPRY4, ST3GAL5, STING1, SYNE4, TAF4B,
TAGLN, TBXAS1, TCP11L1, TENT5B, TFPI2, TGFA, TGM3, TIMP3, TMEM158, TMEM59L, TMEM74, TMPRSS4, TNNI1, TPPP2, TRIM44, TRIM7, TRIOBP, TUBA1C, TUBB2A, UAP1L1, UBXN11, UCHL1, UNC5C, URB1, UROC1,
USP43, VEGFC, VEGFD, VIPR1, WDR93, WNT10A, WNT2B, WNT3A, WNT5B, ZBTB47, ZBTB7C, ZCCHC24, ZNF580, ZNF703
